GO term: peroxisome membrane biogenesis
Species: Sus scrofa
Database: Gene Ontology annotations
Description: The process in which a peroxisome membrane is synthesized, aggregates, and bonds together.
Identifier: GO:0016557
Parent terms: is a membrane biogenesis; part of peroxisome organization
Aspect: biological process
Evidence codes: IEA electronic annotation

Genes annotated directly (1):
- PEX16 (peroxisomal biogenesis factor 16): involved in, IEA
